deoxycytidyl transferase activity
Mus musculus, Gene Ontology annotations

Catalysis of the insertion of a dCMP residue opposite a template abasic site in DNA.

Identifier: GO:0017125
Parent terms: is a nucleotidyltransferase activity
Aspect: molecular function
Evidence codes: IBA biological aspect of ancestor; IDA direct assay; IEA electronic annotation; IMP mutant phenotype; ISO sequence orthology

Genes annotated directly (1):
- Rev1 (REV1, DNA directed polymerase): enables, IDA PMID:11711549; IMP PMID:16476771; IBA; IEA; 1 more
